PMC8494929-41598 2021 98470 MOESM2 ESM.xlsx-down Induced Vs Control-Unnamed 8
Homo sapiens, Enrichr library Rummagene signatures

Study: PMC8494929
Set type: gene sets mined from supplementary tables of open-access papers
Resource: https://rummagene.com/

Labelled down (29):
- VPS13D (vacuolar protein sorting 13 homolog D)
- UBQLN1 (ubiquilin 1)
- PTK2 (protein tyrosine kinase 2)
- AFAP1 (actin filament associated protein 1)
- ATXN10 (ataxin 10)
- PEAK1 (pseudopodium enriched atypical kinase 1)
- ARHGAP5 (Rho GTPase activating protein 5)
- ELMOD3 (ELMO domain containing 3)
- ME2 (malic enzyme 2)
- PDE8A (phosphodiesterase 8A)
- TJP1 (tight junction protein 1)
- UBXN7 (UBX domain protein 7)
- MOV10L1 (Mov10 like RNA helicase 1)
- VPS35L (VPS35 endosomal protein sorting factor like)
- TMEM138 (transmembrane protein 138)
- KCNN2 (potassium calcium-activated channel subfamily N member 2)
- BACH1 (BTB domain and CNC homolog 1)
- ARHGAP35 (Rho GTPase activating protein 35)
- ME1 (malic enzyme 1)
- CCDC134 (coiled-coil domain containing 134)
- TRIO (trio Rho guanine nucleotide exchange factor)
- BPTF (bromodomain PHD finger transcription factor)
- TBCEL (tubulin folding cofactor E like)
- PSMA7 (proteasome 20S subunit alpha 7)
- PAFAH1B2 (platelet activating factor acetylhydrolase 1b catalytic subunit 2)
- OPTN (optineurin)
- GAPVD1 (GTPase activating protein and VPS9 domains 1)
- RAD23B (RAD23 nucleotide excision repair protein B)
- SCNM1 (sodium channel modifier 1)
